Organism: Canis lupus familiaris
Source: Gene Ontology annotations
Aspect: molecular function
Evidence codes: IEA electronic annotation

Genes annotated directly: enables, IEA (7):
- HBA
- HBB
- HBM (hemoglobin subunit mu)
- HBQ1 (hemoglobin subunit theta 1)
- LOC100855634 (hemoglobin subunit zeta-like)
- LOC485255 (hemoglobin subunit epsilon-2)
- LOC609402 (hemoglobin subunit beta-like)

Further genes annotated to more specific terms (121):
PPARD, P4HA2, DBT, TNFAIP6, NOS2, LOC484343, GLRA4, IMPG2, CRABP1, LOC100686511, LOC102152131, GLRA2, OGFOD2, SELE, GLRB, LYVE1, PLOD3, MTHFS, HIF1AN, FABP1, RYR2, P4HTM, EGLN1, FABP2, PCK1,
A0A8I3NT99, SELL, CD22, APOC1, NR1H4, FABP4, ALOX5AP, NCAN, CASTOR1, GPR143, PLOD2, FFAR4, NOD2, STAB2, GRIN3A, GLRA1, ALB, UCP1, CD44, PTGDS, LOC609612, P4HA1, HAPLN2, PYGL, PLOD1,
STAB1, EGLN3, UBR1, PLA2G1B, FABP9, TNFRSF11B, GLDC, HLCS, HAPLN1, SESN2, A0A8I3Q020, ACOX1, SESN1, SERPINA5, NAPEPLD, THNSL2, RARA, FTCD, CYP26A1, SIGLEC11, CYP26B1, A0A8I3RXJ7, VDR, OGFOD1, LOC100686507,
OGFOD3, GNMT, PC, HNF4A, SESN3, PHYH, A0A8I3NVU3, BCAN, P3H2, LOC476396, HAPLN4, GRIN2B, ACOX3, ITIH2, EGLN2, ACOX2, A0A8I3MMC4, RBP7, HMMR, SCP2, LOC487015, PRR7, P3H1, EPDR1, GCLC,
GLRA3, ACAN, ID3, RBP1, LAYN, TM4SF5, RTN4R, SLC19A1, P3H3, GRIN1, SUSD5, P4HA3, A0A8I3PQY0, LOC119881386, GRM7, SLC7A6, FURIN, PSAP, AKR1C3, VCAN, ACOXL

GO term: organic acid binding
Binding to an organic acid, any acidic compound containing carbon in covalent linkage.
Identifier: GO:0043177
Parent terms: is a small molecule binding
Child terms with annotated genes: carboxylic acid binding (120); alkanesulfonate binding (1); suramin binding (1)
